LYST (Homo sapiens): relations recorded in curated interaction databases

LYST interacts with ACTR3 (HPRD) [PMID 11984006]; ANAPC4 (BioGRID) [PMID 29549242]; ATN1 (BioGRID/HPRD) [PMID 11984006]; CALM1 (HPRD) [PMID 11984006]; CALM2 (HPRD) [PMID 11984006]; CALM3 (HPRD) [PMID 11984006]; CELF4 (BioGRID) [PMID 11984006]; CENPJ (BioGRID) [PMID 11984006]; CNTROB (BioGRID/HPRD) [PMID 11984006]; CSNK2A1 (BioGRID) [PMID 36736316]; CSNK2A2 (IntAct/BioGRID) [PMID 32707033, 36736316]; CSNK2A3 (BioGRID) [PMID 36736316]; CSNK2B (BioGRID/HPRD) [PMID 11984006, 35271311]; DAP3 (IntAct/BioGRID) [PMID 26496610]; DISC1 (IntAct) [PMID 31413325]; DNAJC14 (BioGRID/HPRD) [PMID 11984006]; ECT2 (BioGRID) [PMID 31586073]; EFS (BioGRID) [PMID 11984006]; ESRRA (BioGRID/HPRD) [PMID 11984006]; ESS2 (BioGRID/HPRD) [PMID 11984006]; GAR1 (IntAct/BioGRID) [PMID 26496610]; HGS (BioGRID/HPRD) [PMID 11984006]; HNRNPH2 (IntAct/BioGRID) [PMID 26496610]; HNRNPM (BioGRID/HPRD) [PMID 11984006]; KIF1C (IntAct/BioGRID) [PMID 26496610].
LYST interacts with KLC3 (IntAct/BioGRID) [PMID 26496610]; KPNB1 (BioGRID/HPRD) [PMID 11984006]; LLGL2 (IntAct/BioGRID) [PMID 26496610]; MED12 (BioGRID/HPRD) [PMID 11984006]; MLH1 (IntAct/BioGRID) [PMID 26496610]; MRPL17 (BioGRID) [PMID 11984006]; MRPS31 (BioGRID) [PMID 11984006]; MYC (BioGRID) [PMID 35013218]; MYCN (BioGRID) [PMID 35013218]; MYH13 (IntAct/BioGRID) [PMID 26496610]; NCDN (BioGRID/HPRD) [PMID 11984006]; PCBP4 (BioGRID) [PMID 11984006]; PPIA (IntAct/BioGRID) [PMID 26496610]; RAB7A (BioGRID) [PMID 34432599]; SAP30 (IntAct/BioGRID) [PMID 26496610]; SFN (IntAct/BioGRID) [PMID 36931259]; TACC1 (IntAct/BioGRID) [PMID 26496610]; TNNI3 (BioGRID) [PMID 11984006]; TOP3B (BioGRID) [PMID 35748872]; VIRMA (BioGRID) [PMID 29507755]; VTA1 (BioGRID) [PMID 11984006]; YWHAB (IntAct/BioGRID/HPRD) [PMID 11984006, 36931259]; YWHAE (IntAct/BioGRID) [PMID 36931259]; YWHAG (IntAct/BioGRID) [PMID 36931259]; YWHAH (IntAct/BioGRID) [PMID 36931259].
LYST interacts with YWHAQ (IntAct/BioGRID/HPRD) [PMID 11984006, 36931259]; YWHAZ (IntAct/BioGRID) [PMID 11984006, 36931259]; ZNF521 (BioGRID) [PMID 11984006].